Myopathy with myalgia, increased serum creatine kinase, and with or without episodic rhabdomyolysis
Rattus norvegicus, Rat Genome Database disease ontology annotations

Identifier: DOID:9009406
Synonyms: MMCKR
Parent terms: is a myopathy; is a Myalgia
Child terms with annotated genes: myopathy with myalgia, increased serum creatine kinase, and with or without episodic rhabdomyolysis 1 (1); myopathy with myalgia, increased serum creatine kinase, and with or without episodic rhabdomyolysis 2 (1)
Evidence codes: ISO sequence orthology

Genes annotated directly (2):
- Dtna (dystrobrevin, alpha): ISO from ClinVar PMID:25741868
- Mlip (muscular LMNA-interacting protein): ISO from ClinVar PMID:25741868
